# interleukin-2 binding (GO:0019976)

Organism: Homo sapiens
Source: miEAA, GO Annotations indirect mature

microRNAs (70):
hsa-miR-122-5p, hsa-miR-1237-3p, hsa-miR-1248, hsa-miR-1267, hsa-miR-1294, hsa-miR-143-5p, hsa-miR-188-5p, hsa-miR-2276-5p, hsa-miR-3124-3p, hsa-miR-3126-5p, hsa-miR-3135b, hsa-miR-3136-5p, hsa-miR-3194-3p, hsa-miR-3652, hsa-miR-3667-3p, hsa-miR-367-5p, hsa-miR-412-3p, hsa-miR-4287, hsa-miR-4300, hsa-miR-4302, hsa-miR-4316, hsa-miR-4423-5p, hsa-miR-4430, hsa-miR-4439, hsa-miR-4455,
hsa-miR-4469, hsa-miR-4510, hsa-miR-4513, hsa-miR-4685-3p, hsa-miR-4713-5p, hsa-miR-504-3p, hsa-miR-5088-3p, hsa-miR-5591-5p, hsa-miR-5691, hsa-miR-5698, hsa-miR-6127, hsa-miR-6129, hsa-miR-6130, hsa-miR-6133, hsa-miR-629-3p, hsa-miR-642a-5p, hsa-miR-6499-3p, hsa-miR-6501-5p, hsa-miR-6515-3p, hsa-miR-6726-5p, hsa-miR-6732-5p, hsa-miR-6734-3p, hsa-miR-6747-5p, hsa-miR-6752-5p, hsa-miR-6754-3p,
hsa-miR-6790-3p, hsa-miR-6805-3p, hsa-miR-6808-3p, hsa-miR-6821-3p, hsa-miR-6834-5p, hsa-miR-6837-3p, hsa-miR-6842-5p, hsa-miR-6855-3p, hsa-miR-6857-3p, hsa-miR-6866-3p, hsa-miR-6867-3p, hsa-miR-6868-3p, hsa-miR-6875-5p, hsa-miR-6892-3p, hsa-miR-7110-5p, hsa-miR-7113-3p, hsa-miR-744-3p, hsa-miR-7973, hsa-miR-877-3p, hsa-miR-920
